GO term: maturation of SSU-rRNA
Species: Homo sapiens
Database: Gene Ontology annotations
Description: Any process involved in the maturation of a precursor Small SubUnit (SSU) ribosomal RNA (rRNA) molecule into a mature SSU-rRNA molecule.
Identifier: GO:0030490
Synonyms: SSU-rRNA maturation
Parent terms: is a rRNA processing; part of ribosomal small subunit biogenesis
Child terms with annotated genes: maturation of SSU-rRNA from tricistronic rRNA transcript (SSU-rRNA, 5.8S rRNA, LSU-rRNA) (38); rRNA acetylation involved in maturation of SSU-rRNA (1)
Aspect: biological process
Evidence codes: IBA biological aspect of ancestor; IEA electronic annotation; IMP mutant phenotype; ISS sequence or structural similarity; NAS non-traceable author statement

Genes annotated directly (48):
- AATF (apoptosis antagonizing transcription factor): involved in, NAS PMID:34516797
- BMS1 (BMS1 ribosome biogenesis factor): involved in, NAS PMID:34516797
- DCAF13 (DDB1 and CUL4 associated factor 13): involved in, NAS PMID:34516797
- DDX52 (DExD-box helicase 52): involved in, IEA; IBA
- DNTTIP2 (deoxynucleotidyltransferase terminal interacting protein 2): involved in, NAS PMID:34516797
- EMG1 (EMG1 N1-specific pseudouridine methyltransferase): involved in, NAS PMID:34516797
- FBL (fibrillarin rRNA 2'-O-methyltransferase): involved in, NAS PMID:34516797
- FCF1 (FCF1 rRNA-processing protein): involved in, NAS PMID:34516797
- FSAF1 (40S small subunit processome assembly factor 1): involved in, NAS PMID:34516797
- HEATR1 (HEAT repeat containing 1): involved in, NAS PMID:22916032; NAS PMID:34516797
- IMP3 (IMP U3 small nucleolar ribonucleoprotein 3): involved in, NAS PMID:12655004; NAS PMID:34516797
- IMP4 (IMP U3 small nucleolar ribonucleoprotein 4): involved in, NAS PMID:12655004; NAS PMID:34516797
- KRR1 (KRR1 small subunit processome component): involved in, NAS PMID:34516797
- MPHOSPH10 (M-phase phosphoprotein 10): involved in, NAS PMID:12655004; NAS PMID:34516797
- NAT10 (N-acetyltransferase 10): involved in, NAS PMID:34516797
- NGDN (neuroguidin): involved in, NAS PMID:34516797
- NOC4L (nucleolar complex associated 4 homolog): involved in, NAS PMID:34516797
- NOL11 (nucleolar protein 11): involved in, IMP PMID:22916032; NAS PMID:22916032; NAS PMID:34516797; IMP PMID:37246770; 2 more
- NOL6 (nucleolar protein 6): involved in, NAS PMID:34516797
- NOL7 (nucleolar protein 7): involved in, IMP PMID:37246770
- NOP14 (NOP14 nucleolar protein): involved in, NAS PMID:34516797; IBA
- NOP56 (NOP56 ribonucleoprotein): involved in, NAS PMID:34516797
- NOP58 (NOP58 ribonucleoprotein): involved in, NAS PMID:34516797
- PNO1 (partner of NOB1 homolog): involved in, NAS PMID:34516797
- PWP2 (PWP2 small subunit processome component): involved in, NAS PMID:34516797; NAS PMID:35441050
- RCL1 (RNA terminal phosphate cyclase like 1): involved in, NAS PMID:34516797
- RIOK1 (RIO kinase 1): involved in, IMP PMID:22072790; IBA
- RIOK2 (RIO kinase 2): involved in, IMP PMID:19564402; IBA
- RIOK3 (RIO kinase 3): involved in, IMP PMID:22418843; IBA
- RPS14 (ribosomal protein S14): involved in, ISS
- RPS19 (ribosomal protein S19): involved in, IMP PMID:16990592; IMP PMID:17053056; IBA
- RRP7A (ribosomal RNA processing 7 homolog A): involved in, NAS PMID:34516797
- RRP9 (ribosomal RNA processing 9, U3 small nucleolar RNA binding protein): involved in, NAS PMID:34516797
- SNU13 (small nuclear ribonucleoprotein 13): involved in, NAS PMID:34516797; IBA
- TBL3 (transducin beta like 3): involved in, NAS PMID:34516797; NAS PMID:35441050
- UTP11 (UTP11 small subunit processome component): involved in, NAS PMID:34516797
- UTP14A (UTP14A small subunit processome component): involved in, NAS PMID:34516797
- UTP15 (UTP15 small subunit processome component): involved in, NAS PMID:22916032; NAS PMID:34516797
- UTP18 (UTP18 small subunit processome component): involved in, NAS PMID:34516797; NAS PMID:35441050
- UTP20 (UTP20 small subunit processome component): involved in, NAS PMID:34516797
- UTP3 (UTP3 small subunit processome component): involved in, NAS PMID:34516797
- UTP4 (UTP4 small subunit processome component): involved in, IMP PMID:22916032; NAS PMID:22916032; NAS PMID:34516797
- UTP6 (UTP6 small subunit processome component): involved in, NAS PMID:34516797; NAS PMID:35441050
- WDR3 (WD repeat domain 3): involved in, NAS PMID:34516797; NAS PMID:35441050; IBA
- WDR36 (WD repeat domain 36): involved in, NAS PMID:34516797; NAS PMID:35441050
- WDR43 (WD repeat domain 43): involved in, NAS PMID:22916032; NAS PMID:34516797
- WDR46 (WD repeat domain 46): involved in, NAS PMID:34516797
- WDR75 (WD repeat domain 75): involved in, NAS PMID:22916032; NAS PMID:34516797

Genes annotated directly: involved in, IBA (5):
SRFBP1 LSM6 NOB1 RPS28 TRMT112

Complexes and other annotated entities (4):
- Small ribosomal subunit processome: involved in, NAS PMID:34516797
- MPP10 complex: involved in, NAS PMID:12655004
- UTP-B complex: involved in, NAS PMID:35441050
- UTP-A complex: involved in, NAS PMID:22916032

Further genes annotated to more specific terms (18):
ABT1, DHX37, KRI1, NOL10, NOP9, PDCD11, POP1, RPP40, RPS13, RPS16, RPS21, RRP36, RRS1, SLX9, TSR1, TSR2, UTP23, UTP25
